Organism: Homo sapiens
Source: Alliance of Genome Resources disease annotations
Evidence codes: IAGP association of genotype and phenotype

Associated genes (1):
- BSCL2 (BSCL2 lipid droplet biogenesis associated, seipin): implicated, IAGP

Disease: hereditary spastic paraplegia 17
A hereditary spastic paraplegia that has material basis in mutation in the BSCL2 gene on chromosome 11q12.
Identifier: DOID:0110770
Synonyms: autosomal dominant spastic paraplegia 17; autosomal dominant spastic paraplegia type 17; Silver spastic paraplegia syndrome; Silver syndrome; spastic paraplegia 17; spastic paraplegia-amyotrophy of hands and feet
Parent terms: is a autosomal dominant disease; is a hereditary spastic paraplegia
